Relations of Homo sapiens GLUL in curated interaction databases, through Pathway Commons

GLUL interacts with AHCY (BioGRID) [PMID 35831314]; AIMP1 (BioGRID) [PMID 35831314]; AMPH (BioGRID) [PMID 33961781]; AR (BioGRID) [PMID 32814769]; ARGLU1 (BioGRID) [PMID 35271311]; ARIH2 (BioGRID) [PMID 31253590]; ASPSCR1 (IntAct/BioGRID) [PMID 26186194, 28514442, 33961781]; ASXL1 (BioGRID) [PMID 36180891]; ASXL2 (BioGRID) [PMID 36180891]; ASXL3 (BioGRID) [PMID 36180891]; BAP1 (BioGRID) [PMID 35446349]; BIRC3 (BioGRID) [PMID 30948266]; BPHL (BioGRID) [PMID 33961781]; BTG3 (IntAct) [PMID 35914814]; C18orf21 (BioGRID) [PMID 33961781]; C1orf35 (BioGRID) [PMID 33961781]; C1orf94 (IntAct/BioGRID) [PMID 28514442, 33961781]; CASP8AP2 (IntAct/BioGRID) [PMID 20936779]; CCNC (BioGRID) [PMID 33961781]; CCNF (BioGRID) [PMID 36114006]; CCR1 (BioGRID) [PMID 33961781]; CCT2 (BioGRID) [PMID 33961781]; CCT3 (BioGRID) [PMID 35831314]; CCT6A (BioGRID) [PMID 33961781]; CCT7 (BioGRID) [PMID 35831314].
GLUL interacts with CRBN (BioGRID) [PMID 26990986, 28320958]; CREB3 (BioGRID) [PMID 33961781]; CTPS1 (BioGRID) [PMID 35271311]; CUL3 (BioGRID) [PMID 35831314]; CYP39A1 (IntAct/BioGRID) [PMID 21988832]; DISC1 (IntAct) [PMID 31413325]; DMXL2 (IntAct/BioGRID) [PMID 26186194, 28514442, 33961781]; DSCAM (IntAct) [PMID 35914814]; DYNLL1 (HPRD) [PMID 14760703]; DYRK1A (BioGRID) [PMID 30979931]; EGFR (BioGRID) [PMID 28065597]; EP300 (BioGRID) [PMID 26990986]; ERAP1 (BioGRID) [PMID 35831314]; ERCC3 (BioGRID) [PMID 33961781]; EYA4 (BioGRID) [PMID 28675297]; FAM135A (BioGRID) [PMID 35271311]; FANCD2 (BioGRID) [PMID 31180492]; FUNDC2 (BioGRID) [PMID 33961781]; GMPS (BioGRID) [PMID 35831314]; HIPK1 (IntAct/BioGRID) [PMID 20936779]; HIPK3 (IntAct/BioGRID) [PMID 20936779]; HLA-B (IntAct) [PMID 17353931]; HNRNPH1 (BioGRID) [PMID 26760575, 35271311]; HNRNPU (BioGRID) [PMID 35831314]; HOXB6 (BioGRID) [PMID 33961781].
GLUL interacts with HSD17B10 (BioGRID) [PMID 22496890]; HSPD1 (DIP) [PMID 7961947]; HSPH1 (BioGRID) [PMID 35831314]; HTR2A (IntAct/DIP/HPRD) [PMID 16537434]; IL32 (BIND) [PMID 15604093]; KAT6A (BioGRID) [PMID 36180891]; LACTB (BioGRID) [PMID 33961781]; LCOR (IntAct) [PMID 35914814]; LNP1 (BioGRID) [PMID 33961781]; MAP1B (BioGRID) [PMID 35777956]; MAPK6 (IntAct/BioGRID) [PMID 26972000]; MAPT (IntAct) [PMID 35063084]; MBNL1 (BioGRID) [PMID 33961781]; MCM2 (BioGRID) [PMID 25963833]; MT-ND5 (IntAct/BioGRID) [PMID 20936779]; MYC (BIND) [PMID 12808131]; NFKB1 (IntAct/BioGRID) [PMID 21988832]; NIBAN2 (BioGRID) [PMID 22863883]; NLRP12 (IntAct) [PMID 32226298]; NME7 (IntAct/BioGRID) [PMID 26186194, 28514442, 33961781]; NPLOC4 (BioGRID) [PMID 28320958]; NUCB2 (BioGRID) [PMID 31536960]; NUDT18 (IntAct/BioGRID/HPRD) [PMID 16189514, 31515488]; NUDT3 (BioGRID) [PMID 33961781]; OR2A4 (BioGRID) [PMID 33961781].
GLUL interacts with PCNA (IntAct) [PMID 26030842]; PGM3 (BioGRID) [PMID 35831314]; PHF11 (BioGRID) [PMID 33961781]; PIAS1 (IntAct/BioGRID) [PMID 20936779]; PIAS2 (IntAct/BioGRID) [PMID 20936779]; PIAS3 (IntAct/BioGRID) [PMID 20936779]; PIGT (BioGRID) [PMID 33961781]; PINK1 (BioGRID) [PMID 33961781]; PLEKHA4 (BioGRID) [PMID 31091453]; PLEKHF2 (IntAct/BioGRID/HPRD) [PMID 16189514]; PNMA2 (BioGRID) [PMID 33961781]; POGZ (BioGRID) [PMID 33961781]; POTEF (BioGRID) [PMID 33961781]; PPARD (BIND/BioGRID) [PMID 15604093]; PREP (BioGRID) [PMID 35831314]; PRKN (BioGRID) [PMID 35256949]; PSMD11 (BioGRID) [PMID 35831314]; PSME1 (BioGRID) [PMID 35831314]; RABEPK (IntAct/BioGRID) [PMID 21988832]; RANBP9 (BioGRID) [PMID 34383978]; RBBP6 (IntAct/BioGRID) [PMID 18230642, 18624398]; RBMS2 (BioGRID) [PMID 33961781]; RHOJ (IntAct) [PMID 30158707]; RIN3 (IntAct/BioGRID) [PMID 32552912]; RNASEH2C (BioGRID) [PMID 33961781].
GLUL interacts with RNF115 (BioGRID) [PMID 33961781]; RSPH1 (IntAct) [PMID 35914814]; RSRC1 (BioGRID) [PMID 35271311]; SARAF (BioGRID) [PMID 33961781]; SIK1 (BioGRID) [PMID 33961781]; SKIL (BIND/IntAct/BioGRID/HPRD) [PMID 15231748]; SLC25A6 (BioGRID) [PMID 33961781]; SOCS2 (BioGRID) [PMID 28883622]; SRSF6 (BioGRID) [PMID 35271311]; SSB (BioGRID) [PMID 35831314]; SSBP2 (BioGRID) [PMID 33961781]; SSUH2 (BioGRID) [PMID 33961781]; STK26 (BioGRID) [PMID 35271311]; STXBP2 (BioGRID) [PMID 35831314]; SUB1 (BioGRID) [PMID 35271311]; SUPT16H (BioGRID) [PMID 35271311]; TAF1 (BIND) [PMID 12808131]; TAF15 (BioGRID) [PMID 35271311]; TARDBP (BioGRID) [PMID 29715546]; TAT (IntAct/BioGRID) [PMID 25910212]; TBC1D22B (IntAct/BioGRID) [PMID 28514442, 33961781]; TCHP (IntAct/BioGRID) [PMID 26186194, 28514442, 33961781]; TESC (IntAct) [PMID 31413325]; TFAP2A (IntAct) [PMID 24835590]; TLN1 (BioGRID) [PMID 35831314].
GLUL interacts with TNS2 (BioGRID) [PMID 28675297]; TRIM25 (BioGRID) [PMID 29117863, 35831314]; TRIM67 (BioGRID) [PMID 36215168]; TRIM7 (BioGRID) [PMID 33961781]; UBAC2 (BioGRID) [PMID 33961781]; UBAP2 (BioGRID) [PMID 26186194]; UBC (BioGRID) [PMID 16196087]; UBE2I (IntAct/BioGRID) [PMID 20936779]; UBQLN2 (BioGRID) [PMID 30442662]; UFD1 (BioGRID) [PMID 28320958]; USP15 (BioGRID) [PMID 29299163, 33378683, 34583995]; USP34 (BioGRID) [PMID 35271311]; VCP (BioGRID) [PMID 28320958]; VIRMA (BioGRID) [PMID 29507755]; WDR59 (BioGRID) [PMID 33961781]; YES1 (BioGRID) [PMID 35831314]; YTHDF1 (BioGRID) [PMID 35271311]; ZFAND2B (IntAct/BioGRID) [PMID 26186194, 28514442, 33961781]; ZNF550 (BioGRID) [PMID 33961781]; ZNRF1 (BioGRID) [PMID 20107048]; ZRANB1 (BioGRID) [PMID 35944360].